# T-helper 17 cell differentiation

Organism: Danio rerio
Source: Gene Ontology annotations
Aspect: biological process
Evidence codes: ISS sequence or structural similarity

The process in which a relatively unspecialized T cell acquires the specialized features of a T-helper 17 (Th17) cell. A Th17 cell is a CD4-positive, alpha-beta T cell with the phenotype RORgamma-t-positive that produces IL-17.

Genes annotated directly (1):
- batf (basic leucine zipper ATF-like transcription factor): involved in, ISS

Identifier: GO:0072539
Parent terms: is a alpha-beta T cell activation involved in immune response; is a T cell differentiation involved in immune response; is a T-helper cell differentiation; part of T-helper 17 type immune response
Child terms with annotated genes: T-helper 17 cell lineage commitment (1)
